Organism: Saccharomyces cerevisiae S288C
Source: Saccharomyces Genome Database phenotype annotations

Genes whose perturbation gives this phenotype (4):
- GAA1 (GPI-anchor transamidase subunit GAA1): repressible, classical genetics, accumulation of the complete GPI precursor, relative to wt cells which do not accumulate the precurs PMID:11483512
- GPI16 (GPI-anchor transamidase subunit GPI16): repressible, classical genetics, accumulation of the complete GPI precursor, relative to wt cells which do not accumulate the precurs PMID:11483512; repressible, classical genetics, accumulation of the complete GPI precursor (CP2) and two species of abnormal immature lipid precurso PMID:11598210
- GPI17 (GPI-anchor transamidase GPI17): repressible, classical genetics, accumulation of the complete GPI precursor, relative to wt cells which do not accumulate the precurs PMID:11483512
- GPI8 (GPI-anchor transamidase): overexpression, classical genetics, rapid and pronounced accumulation of the complete GPI precursor (CP2) and two species of abnormal im PMID:10727241; overexpression, classical genetics, some accumulation of the complete GPI precursor (CP2) that is not present in wt cells PMID:10727241; reduction of function, classical genetics, elevated temperature (37°C), accumulation of the complete GPI precursor (CP2), and minor amounts of GPI intermediate M0 PMID:10329735; 1 more

Phenotype: chemical compound accumulation: increased (glycosylphosphatidylinositol)
Parent terms: is a chemical compound accumulation: increased
